# SOX21-AS1 (SOX21 antisense RNA 1)

Organism: Homo sapiens
Source: LncTarD

Positively regulated targets (3):
- MYO6 (myosin VI): Colorectal cancer, ceRNA(miR-145), tumorigenesis(+); PMID 29217166
- PAK5 (p21 (RAC1) activated kinase 5): Malignant glioma, ceRNA(miR-144-3p), WNT/beta-catenin signaling pathway(-);cell proliferation(+);cell invasion(+); Malignant glioma, ceRNA(miR-144-3p), cell proliferation(+);cell migration(+);cell invasion(+);apoptosis process(-); PMID 31973536
- VDAC1 (voltage dependent anion channel 1): Cervical cancer, ceRNA(miR-7), cell proliferation(+);cell migration(+);cell invasion(+);apoptosis process(-);epithelial to mesenchymal transition(+); PMID 30912129

Negatively regulated targets (4):
- CDKN1A (cyclin dependent kinase inhibitor 1A): Hepatocellular carcinoma, epigenetic regulation, cancer progression(+);prognosis; PMID 29772433
- LILRB1 (leukocyte immunoglobulin like receptor B1): Cervical cancer, cell proliferation(+);cell migration(+);cell invasion(+); PMID 30912129
- miR-144-3p: Malignant glioma, sponge, cell proliferation(+);cell migration(+);cell invasion(+);apoptosis process(-); PMID 31973536
- PIM2 (Pim-2 proto-oncogene, serine/threonine kinase): Lung cancer, ceRNA(miR-24-3p), cell proliferation(+);cell migration(+);cell invasion(+); PMID 34511042

Targets, other relation (1):
- EZH2 (enhancer of zeste 2 polycomb repressive complex 2 subunit): Hepatocellular carcinoma, interact with protein, cancer progression(+);prognosis(-); PMID 29772433
